adenine catabolic process
Candida albicans SC5314, Gene Ontology annotations

The chemical reactions and pathways resulting in the breakdown of adenine, 6-aminopurine, one of the 5 main bases found in nucleic acids and a component of numerous important derivatives of its corresponding ribonucleoside, adenosine.

Identifier: GO:0006146
Synonyms: adenine breakdown; adenine catabolism; adenine degradation
Parent terms: is a purine nucleobase catabolic process; is a adenine metabolic process
Aspect: biological process
Evidence codes: IBA biological aspect of ancestor

Genes annotated directly (1):
- AAH1 (adenine deaminase): involved in, IBA
